# TG(20:1(11Z)/18:3(6Z,9Z,12Z)/22:6(4Z,7Z,10Z,13Z,16Z,19Z))

Organism: Homo sapiens
Source: Harmonizome dataset HMDB Metabolites of Enzymes
Set type: metabolite
Association: protein-metabolite associations by manual literature curation
Measurement: association by literature curation

Genes (34):
- APOA1 (apolipoprotein A1)
- APOA4 (apolipoprotein A4)
- APOA5 (apolipoprotein A5)
- APOB (apolipoprotein B)
- APOC3 (apolipoprotein C3)
- APOE (apolipoprotein E)
- CD36 (CD36 molecule (CD36 blood group))
- CEL (carboxyl ester lipase)
- CES1 (carboxylesterase 1)
- CETP (cholesteryl ester transfer protein)
- CPT1A (carnitine palmitoyltransferase 1A)
- CPT1B (carnitine palmitoyltransferase 1B)
- CPT2 (carnitine palmitoyltransferase 2)
- DGAT1 (diacylglycerol O-acyltransferase 1)
- DGAT2 (diacylglycerol O-acyltransferase 2)
- LIPA (lipase A, lysosomal acid type)
- LIPC (lipase C, hepatic type)
- LIPE (lipase E, hormone sensitive type)
- LIPF (lipase F, gastric type)
- LIPG (lipase G, endothelial type)
- LPL (lipoprotein lipase)
- MGLL (monoglyceride lipase)
- MOGAT1 (monoacylglycerol O-acyltransferase 1)
- MOGAT2 (monoacylglycerol O-acyltransferase 2)
- MOGAT3 (monoacylglycerol O-acyltransferase 3)
- MTTP (microsomal triglyceride transfer protein)
- P4HB (prolyl 4-hydroxylase subunit beta)
- PLB1 (phospholipase B1)
- PNLIP (pancreatic lipase)
- PNLIPRP1 (pancreatic lipase related protein 1)
- PNLIPRP2 (pancreatic lipase related protein 2 (gene/pseudogene))
- PNPLA3 (patatin like domain 3, 1-acylglycerol-3-phosphate O-acyltransferase)
- PNPLA4 (patatin like domain 4, phospholipase and triacylglycerol lipase)
- SLC27A1 (solute carrier family 27 member 1)

Link: http://www.hmdb.ca/metabolites/HMDB50621
